Organism: Homo sapiens
Source: miEAA, GO Annotations indirect mature (part 2 of 2)

microRNAs, continued:
hsa-miR-10b-3p, hsa-miR-614, hsa-miR-5008-3p, hsa-miR-627-5p, hsa-miR-544b, hsa-miR-6512-3p, hsa-miR-4719, hsa-miR-3680-5p, hsa-miR-4295, hsa-miR-7515, hsa-miR-6789-5p, hsa-miR-8074, hsa-miR-8077, hsa-miR-6801-5p, hsa-miR-3648, hsa-miR-1295b-3p, hsa-miR-4727-3p, hsa-miR-6822-5p, hsa-miR-150-3p, hsa-miR-3922-3p, hsa-miR-6755-3p, hsa-miR-6784-5p, hsa-miR-4468, hsa-miR-146b-5p, hsa-miR-4324,
hsa-miR-4680-3p, hsa-miR-3151-5p, hsa-miR-665, hsa-miR-4701-5p, hsa-miR-4304, hsa-miR-6750-3p, hsa-miR-6875-3p, hsa-miR-3934-5p, hsa-miR-3615, hsa-miR-5189-3p, hsa-miR-1263, hsa-miR-4507, hsa-miR-6738-5p, hsa-miR-551a, hsa-miR-466, hsa-miR-8062, hsa-miR-551b-5p, hsa-miR-548ba, hsa-miR-4423-5p, hsa-let-7f-1-3p, hsa-miR-6805-5p, hsa-miR-3191-3p, hsa-miR-5580-3p, hsa-miR-363-3p, hsa-miR-3132,
hsa-miR-1266-5p, hsa-miR-6083, hsa-miR-649, hsa-miR-122-5p, hsa-miR-181b-3p, hsa-miR-191-3p, hsa-miR-4436b-3p, hsa-miR-548ah-3p, hsa-miR-548az-5p, hsa-miR-4481, hsa-miR-7112-5p, hsa-miR-933, hsa-miR-7973, hsa-miR-6726-3p, hsa-miR-4439, hsa-miR-139-3p, hsa-miR-29a-3p, hsa-miR-7114-5p, hsa-miR-3679-3p, hsa-miR-4633-3p, hsa-miR-3689a-3p, hsa-miR-3910, hsa-miR-8054, hsa-miR-5100, hsa-miR-5587-5p,
hsa-miR-6851-5p, hsa-miR-4652-3p, hsa-miR-517c-3p, hsa-miR-5581-3p, hsa-miR-542-3p, hsa-miR-1468-3p, hsa-miR-98-3p, hsa-miR-570-5p, hsa-miR-122b-5p, hsa-miR-4311, hsa-miR-3133, hsa-miR-4677-5p, hsa-miR-6835-5p, hsa-miR-659-3p, hsa-miR-3127-5p, hsa-miR-500b-5p, hsa-miR-4708-3p, hsa-miR-515-5p, hsa-miR-4788, hsa-miR-6879-5p, hsa-miR-6876-3p, hsa-miR-4505, hsa-miR-548ac, hsa-miR-6757-5p, hsa-miR-6780a-5p,
hsa-miR-4446-3p, hsa-miR-3120-5p, hsa-miR-501-5p, hsa-miR-4465, hsa-miR-4768-3p, hsa-miR-3153, hsa-miR-548u, hsa-miR-548ao-3p, hsa-miR-1301-5p, hsa-miR-28-5p, hsa-miR-5589-3p, hsa-miR-4442, hsa-miR-934, hsa-miR-6082, hsa-miR-596, hsa-miR-662, hsa-miR-4785, hsa-miR-4742-3p, hsa-miR-4476, hsa-miR-6874-3p, hsa-miR-218-5p, hsa-miR-132-5p, hsa-miR-548ah-5p, hsa-miR-93-5p, hsa-miR-1297,
hsa-miR-4491, hsa-miR-423-5p, hsa-miR-876-3p, hsa-miR-5000-5p, hsa-miR-421, hsa-miR-4280, hsa-miR-652-5p, hsa-miR-7705, hsa-miR-216a-3p, hsa-miR-3617-5p, hsa-miR-508-3p, hsa-miR-488-5p, hsa-miR-4681, hsa-miR-6792-3p, hsa-miR-4643, hsa-miR-8061, hsa-miR-202-5p, hsa-let-7c-3p, hsa-miR-625-5p, hsa-miR-648, hsa-miR-29b-2-5p, hsa-miR-4789-3p, hsa-miR-589-5p, hsa-miR-4536-3p, hsa-miR-5004-5p,
hsa-miR-3928-3p, hsa-miR-1273h-5p, hsa-miR-6077, hsa-miR-4796-3p, hsa-miR-127-5p, hsa-miR-1302, hsa-miR-320b, hsa-miR-6747-5p, hsa-miR-1287-3p, hsa-miR-6869-3p, hsa-miR-650, hsa-miR-520a-5p, hsa-miR-3154, hsa-miR-3675-3p, hsa-miR-6768-5p, hsa-miR-519a-3p, hsa-miR-342-3p, hsa-miR-4726-5p, hsa-miR-219a-2-3p, hsa-miR-656-3p, hsa-miR-21-3p, hsa-miR-4318, hsa-miR-6516-5p, hsa-miR-548d-5p, hsa-miR-29a-5p,
hsa-miR-5008-5p, hsa-miR-3914, hsa-miR-146a-5p, hsa-miR-6772-3p, hsa-miR-2276-5p, hsa-miR-5687, hsa-miR-106b-5p, hsa-miR-216b-3p, hsa-miR-5087, hsa-miR-302a-5p, hsa-miR-4522, hsa-miR-616-5p, hsa-miR-6715b-3p, hsa-miR-7114-3p, hsa-miR-3529-3p, hsa-miR-129-1-3p, hsa-miR-18b-5p, hsa-miR-3122, hsa-miR-4323, hsa-miR-603, hsa-miR-3182, hsa-miR-6756-5p, hsa-miR-331-3p, hsa-miR-138-2-3p, hsa-miR-6772-5p,
hsa-miR-635, hsa-miR-136-3p, hsa-miR-7111-3p, hsa-miR-376a-3p, hsa-miR-7-2-3p, hsa-miR-1184, hsa-miR-6758-5p, hsa-miR-30e-5p, hsa-miR-4780, hsa-miR-3151-3p, hsa-miR-4497, hsa-miR-4496, hsa-miR-153-3p, hsa-miR-378f, hsa-miR-204-3p, hsa-miR-525-3p, hsa-miR-1256, hsa-miR-6856-3p, hsa-miR-3665, hsa-miR-6843-3p, hsa-miR-6741-5p, hsa-miR-7977, hsa-miR-4437, hsa-miR-1234-3p, hsa-miR-3144-3p,
hsa-miR-3938, hsa-miR-5787, hsa-miR-4288, hsa-miR-4300, hsa-miR-548x-5p, hsa-miR-640, hsa-miR-7161-5p, hsa-miR-3691-5p, hsa-miR-7108-3p, hsa-miR-4746-5p, hsa-miR-211-5p, hsa-miR-4536-5p, hsa-miR-326, hsa-miR-6515-5p, hsa-miR-516a-3p, hsa-miR-4520-2-3p, hsa-miR-494-5p, hsa-miR-924, hsa-miR-569, hsa-miR-7160-3p, hsa-miR-3960, hsa-miR-3689b-3p, hsa-miR-5092, hsa-miR-4514, hsa-miR-605-5p,
hsa-miR-8088, hsa-miR-1237-3p, hsa-miR-182-3p, hsa-miR-513c-5p, hsa-miR-383-3p, hsa-miR-4270, hsa-miR-3140-5p, hsa-miR-6500-3p, hsa-miR-1538, hsa-miR-4761-3p, hsa-miR-4743-5p, hsa-miR-6782-5p, hsa-miR-4798-5p, hsa-miR-548aa, hsa-miR-3120-3p, hsa-miR-1233-5p, hsa-miR-1470, hsa-miR-4526, hsa-miR-4513, hsa-miR-876-5p, hsa-miR-3164, hsa-miR-548o-3p, hsa-miR-4717-3p, hsa-miR-16-2-3p, hsa-miR-182-5p,
hsa-miR-6510-3p, hsa-miR-4671-3p, hsa-miR-6831-3p, hsa-miR-584-3p, hsa-miR-920, hsa-miR-8075, hsa-miR-4469, hsa-miR-152-5p, hsa-miR-6511a-5p, hsa-miR-106a-5p, hsa-miR-4784, hsa-miR-6781-5p, hsa-miR-7976, hsa-miR-7846-3p, hsa-miR-651-5p, hsa-miR-6797-5p, hsa-miR-4720-3p, hsa-miR-144-3p, hsa-miR-3194-5p, hsa-miR-5708, hsa-miR-548ap-5p, hsa-miR-99a-3p, hsa-miR-3179, hsa-miR-191-5p, hsa-miR-4690-3p,
hsa-miR-15b-3p, hsa-miR-25-3p, hsa-miR-6818-5p, hsa-miR-6746-3p, hsa-miR-149-3p, hsa-miR-548ai, hsa-miR-125a-5p, hsa-miR-8059, hsa-miR-3672, hsa-miR-6820-3p, hsa-miR-29c-3p, hsa-miR-548ab, hsa-miR-6770-5p, hsa-miR-4325, hsa-miR-3678-5p, hsa-miR-30a-5p, hsa-miR-1471, hsa-miR-4495, hsa-miR-3199, hsa-miR-4285, hsa-miR-5588-3p, hsa-miR-6504-5p, hsa-miR-1914-3p, hsa-miR-3149, hsa-miR-3618,
hsa-miR-3651, hsa-miR-4327, hsa-miR-3150b-5p, hsa-miR-147a, hsa-miR-6809-3p, hsa-miR-4471, hsa-miR-6805-3p, hsa-miR-5003-5p, hsa-miR-642a-5p, hsa-miR-3714, hsa-miR-6753-5p, hsa-miR-4750-3p, hsa-miR-153-5p, hsa-miR-6842-5p, hsa-miR-6086, hsa-miR-4714-3p, hsa-miR-183-5p, hsa-miR-20b-5p, hsa-miR-3681-3p, hsa-miR-4794, hsa-miR-298, hsa-miR-1236-5p, hsa-miR-4767, hsa-miR-151b, hsa-miR-4540,
hsa-miR-3183, hsa-miR-2909, hsa-miR-3667-5p, hsa-miR-631, hsa-miR-376a-5p, hsa-miR-299-5p, hsa-miR-4726-3p, hsa-miR-450a-2-3p, hsa-miR-16-5p, hsa-miR-489-3p, hsa-miR-6837-5p, hsa-miR-4777-5p, hsa-miR-4786-3p, hsa-miR-513a-3p, hsa-miR-128-3p, hsa-miR-548bb-5p, hsa-miR-508-5p, hsa-miR-6080, hsa-miR-4667-3p, hsa-miR-562, hsa-miR-24-2-5p, hsa-miR-134-3p, hsa-miR-6071, hsa-miR-5586-5p, hsa-miR-181b-2-3p,
hsa-miR-1228-3p, hsa-miR-3187-5p, hsa-miR-208b-5p, hsa-miR-6826-3p, hsa-miR-6759-3p, hsa-miR-4795-3p, hsa-miR-7158-3p, hsa-miR-5009-3p, hsa-miR-4269, hsa-miR-519a-5p, hsa-miR-520a-3p, hsa-miR-6845-5p, hsa-miR-500a-5p, hsa-miR-1203, hsa-miR-1233-3p, hsa-miR-5704, hsa-miR-489-5p, hsa-miR-3663-3p, hsa-miR-4716-5p, hsa-miR-4749-5p, hsa-miR-495-3p, hsa-miR-4650-5p, hsa-miR-4760-5p, hsa-miR-4312, hsa-miR-378h,
hsa-miR-3121-3p, hsa-miR-7107-3p, hsa-miR-346, hsa-miR-766-3p, hsa-miR-548al, hsa-miR-4328, hsa-miR-5189-5p, hsa-miR-3927-3p, hsa-miR-655-3p, hsa-miR-4678, hsa-miR-4783-3p, hsa-miR-1252-5p, hsa-miR-3913-3p, hsa-miR-6878-3p, hsa-miR-498-5p, hsa-miR-600, hsa-miR-5010-3p, hsa-miR-6885-5p, hsa-miR-3145-5p, hsa-miR-6133, hsa-miR-27b-3p, hsa-miR-100-5p, hsa-miR-300, hsa-miR-4713-5p, hsa-miR-1227-3p,
hsa-miR-518f-5p, hsa-miR-4652-5p, hsa-miR-4660, hsa-miR-6833-3p, hsa-miR-499b-3p, hsa-miR-323a-5p, hsa-miR-141-3p, hsa-miR-6074, hsa-miR-671-3p, hsa-miR-552-3p, hsa-miR-655-5p, hsa-miR-548d-3p, hsa-miR-25-5p, hsa-miR-4538, hsa-miR-3652, hsa-miR-3529-5p, hsa-miR-6506-5p, hsa-miR-5089-5p, hsa-miR-6862-3p, hsa-miR-4802-5p, hsa-miR-194-5p, hsa-miR-4521, hsa-miR-4762-3p, hsa-miR-3156-3p, hsa-miR-4433b-3p,
hsa-miR-3117-3p, hsa-miR-3922-5p, hsa-miR-1275, hsa-miR-4672, hsa-miR-454-3p, hsa-miR-4292, hsa-miR-4783-5p, hsa-miR-4686, hsa-miR-143-5p, hsa-miR-4529-5p, hsa-miR-520b-3p, hsa-miR-641, hsa-miR-3622b-5p, hsa-miR-3148, hsa-miR-661, hsa-miR-3689c, hsa-miR-4663, hsa-miR-518f-3p, hsa-miR-548ap-3p, hsa-miR-4253, hsa-miR-4740-3p, hsa-miR-3923, hsa-miR-378e, hsa-miR-3190-3p, hsa-miR-1204,
hsa-miR-6837-3p, hsa-miR-505-3p, hsa-miR-2114-5p, hsa-miR-8078, hsa-miR-4734, hsa-miR-6797-3p, hsa-miR-889-5p, hsa-miR-31-3p, hsa-miR-4258, hsa-miR-378j, hsa-miR-1245a, hsa-miR-6505-3p, hsa-miR-6773-3p, hsa-miR-761, hsa-miR-2861, hsa-miR-221-3p, hsa-miR-4298, hsa-miR-6892-3p, hsa-miR-20b-3p, hsa-miR-4753-5p, hsa-miR-6762-3p, hsa-miR-514a-5p, hsa-miR-4659a-5p, hsa-miR-7112-3p, hsa-miR-5004-3p,
hsa-miR-548y, hsa-miR-146b-3p, hsa-miR-1277-3p, hsa-miR-5705, hsa-miR-874-3p, hsa-miR-4703-5p, hsa-miR-636, hsa-miR-3614-3p, hsa-miR-6730-3p, hsa-miR-1276, hsa-miR-328-5p, hsa-miR-6816-5p, hsa-miR-1249-5p, hsa-miR-6877-5p, hsa-miR-186-5p, hsa-miR-130b-3p, hsa-miR-6127, hsa-miR-604, hsa-miR-766-5p, hsa-miR-654-3p, hsa-miR-125a-3p, hsa-miR-4528, hsa-miR-1207-3p, hsa-miR-7150, hsa-miR-376c-5p,
hsa-miR-568, hsa-miR-3612, hsa-miR-8076, hsa-miR-4688, hsa-miR-1323, hsa-miR-6852-3p, hsa-miR-6806-5p, hsa-miR-199a-5p, hsa-miR-556-5p, hsa-miR-4724-3p, hsa-miR-6513-3p, hsa-miR-626, hsa-miR-3065-5p, hsa-miR-1268a, hsa-miR-7111-5p, hsa-miR-6804-3p, hsa-miR-519e-5p, hsa-miR-4260, hsa-miR-4758-5p, hsa-miR-3156-5p, hsa-miR-6851-3p, hsa-miR-6767-5p, hsa-miR-6128, hsa-miR-514a-3p, hsa-miR-6881-5p,
hsa-miR-4276, hsa-miR-4757-5p, hsa-miR-3907, hsa-miR-5681b, hsa-miR-1207-5p, hsa-miR-8069, hsa-miR-6790-3p, hsa-miR-455-3p, hsa-miR-5001-3p, hsa-miR-486-5p, hsa-miR-6719-3p, hsa-miR-8057, hsa-miR-367-5p, hsa-miR-548as-3p, hsa-miR-4453, hsa-miR-892c-3p, hsa-miR-6846-5p, hsa-miR-4797-5p, hsa-miR-4733-3p, hsa-miR-4474-3p, hsa-miR-3200-3p, hsa-miR-3619-3p, hsa-miR-6784-3p, hsa-miR-4317, hsa-miR-1295b-5p,
hsa-miR-4654, hsa-miR-609, hsa-miR-585-3p, hsa-miR-3619-5p, hsa-miR-1251-5p, hsa-miR-3613-3p, hsa-miR-3610, hsa-miR-5588-5p, hsa-miR-548at-3p, hsa-miR-7848-3p, hsa-miR-1181, hsa-miR-297, hsa-miR-663a, hsa-miR-187-5p, hsa-miR-152-3p, hsa-miR-2277-3p, hsa-miR-6787-5p, hsa-miR-3945, hsa-miR-7843-5p, hsa-miR-4659b-3p, hsa-miR-193a-5p, hsa-miR-6791-5p, hsa-miR-4664-5p, hsa-miR-4685-5p, hsa-miR-513c-3p,
hsa-miR-6810-5p, hsa-miR-1278, hsa-miR-147b-3p, hsa-miR-6737-3p, hsa-miR-668-3p, hsa-miR-4530, hsa-miR-519c-5p, hsa-miR-1237-5p, hsa-miR-587, hsa-miR-375-3p, hsa-miR-6748-3p, hsa-miR-548aq-5p, hsa-miR-598-3p, hsa-miR-4642, hsa-miR-5088-3p, hsa-miR-3617-3p, hsa-miR-643, hsa-miR-5186, hsa-miR-187-3p, hsa-miR-5695, hsa-miR-345-3p, hsa-miR-9-5p, hsa-miR-6781-3p, hsa-miR-3664-5p, hsa-miR-4281,
hsa-miR-892a, hsa-miR-1972, hsa-miR-4769-5p, hsa-miR-8086, hsa-miR-647, hsa-miR-218-1-3p, hsa-miR-337-3p, hsa-miR-550a-5p, hsa-miR-27b-5p, hsa-miR-8060, hsa-miR-142-5p, hsa-miR-3684, hsa-miR-6887-5p, hsa-miR-15a-5p, hsa-miR-1250-5p, hsa-miR-2115-5p, hsa-miR-6782-3p, hsa-miR-329-3p, hsa-miR-412-5p, hsa-miR-3650, hsa-miR-6886-5p, hsa-miR-4670-5p, hsa-miR-3193, hsa-miR-4515, hsa-miR-99b-3p,
hsa-miR-210-5p, hsa-miR-4677-3p, hsa-miR-3139, hsa-miR-6751-5p, hsa-miR-1273h-3p, hsa-miR-6715b-5p, hsa-miR-3074-3p, hsa-miR-4502, hsa-miR-4296, hsa-miR-497-5p, hsa-miR-545-3p, hsa-miR-1257, hsa-let-7c-5p, hsa-miR-559, hsa-miR-2681-5p, hsa-miR-5090, hsa-miR-4747-3p, hsa-miR-4662a-5p, hsa-miR-194-3p, hsa-miR-646, hsa-miR-210-3p, hsa-miR-5703, hsa-miR-4322, hsa-miR-7157-5p, hsa-miR-6760-3p,
hsa-miR-6800-5p, hsa-miR-19a-3p, hsa-miR-3166, hsa-miR-3173-5p, hsa-miR-764, hsa-miR-520f-5p, hsa-miR-145-3p, hsa-miR-4655-5p, hsa-miR-103a-3p, hsa-miR-1321, hsa-miR-573, hsa-miR-4420, hsa-miR-520c-5p, hsa-miR-524-3p, hsa-miR-4478, hsa-miR-6849-3p, hsa-miR-379-3p, hsa-miR-561-3p, hsa-miR-4490, hsa-miR-6801-3p, hsa-miR-3116, hsa-miR-4273, hsa-miR-3622a-3p, hsa-miR-499a-3p, hsa-miR-6807-5p,
hsa-miR-3686, hsa-miR-874-5p, hsa-miR-4458, hsa-miR-410-5p, hsa-miR-6722-3p, hsa-miR-374c-3p, hsa-miR-7703, hsa-let-7g-5p, hsa-miR-4433b-5p, hsa-miR-4294, hsa-miR-4766-3p, hsa-miR-365b-5p, hsa-miR-3152-3p, hsa-miR-339-3p, hsa-miR-181c-3p, hsa-miR-2355-3p, hsa-miR-3689d, hsa-miR-4782-3p, hsa-miR-4640-3p, hsa-miR-4723-3p, hsa-miR-607, hsa-miR-4282, hsa-miR-7113-3p, hsa-miR-4297, hsa-miR-4665-5p,
hsa-miR-563, hsa-miR-6809-5p, hsa-miR-509-3p, hsa-miR-369-3p, hsa-miR-6775-5p, hsa-miR-4638-5p, hsa-miR-450b-5p, hsa-miR-125b-5p, hsa-miR-4733-5p, hsa-miR-4720-5p, hsa-miR-6728-3p, hsa-miR-6892-5p, hsa-miR-6858-5p, hsa-miR-6760-5p, hsa-miR-6514-5p, hsa-miR-3692-3p, hsa-miR-4422, hsa-miR-4647, hsa-miR-5684, hsa-miR-28-3p, hsa-miR-410-3p, hsa-miR-302b-5p, hsa-miR-4452, hsa-miR-6830-3p, hsa-miR-937-5p,
hsa-miR-3976, hsa-miR-4632-3p, hsa-miR-802, hsa-miR-6759-5p, hsa-miR-7109-5p, hsa-miR-4789-5p, hsa-miR-190a-3p, hsa-miR-219a-1-3p, hsa-miR-7153-5p, hsa-miR-4778-3p, hsa-miR-6825-3p, hsa-miR-208a-3p, hsa-miR-4667-5p, hsa-miR-6501-3p, hsa-miR-939-3p, hsa-miR-342-5p, hsa-miR-4736, hsa-miR-6778-5p, hsa-miR-518e-3p, hsa-miR-384, hsa-miR-1915-5p, hsa-miR-4520-3p, hsa-miR-3175, hsa-miR-6786-3p, hsa-miR-296-3p,
hsa-miR-4999-5p, hsa-miR-4704-3p, hsa-miR-151a-3p, hsa-miR-3123, hsa-miR-373-5p, hsa-miR-323b-3p, hsa-miR-4446-5p, hsa-miR-6855-3p, hsa-miR-6828-3p, hsa-miR-943, hsa-miR-33b-5p, hsa-miR-937-3p, hsa-miR-3925-3p, hsa-miR-7160-5p, hsa-miR-6773-5p, hsa-miR-320d, hsa-miR-1248, hsa-miR-615-5p, hsa-miR-3130-3p, hsa-miR-4751, hsa-miR-1305, hsa-miR-4700-5p, hsa-miR-6889-3p, hsa-miR-7107-5p, hsa-miR-200a-5p,
hsa-miR-6796-5p, hsa-miR-490-5p, hsa-miR-548q, hsa-miR-1911-5p, hsa-miR-362-3p, hsa-miR-32-3p, hsa-miR-513a-5p, hsa-miR-4267, hsa-miR-380-5p, hsa-miR-627-3p, hsa-miR-8081, hsa-miR-4427, hsa-miR-5197-5p, hsa-miR-126-3p, hsa-miR-196b-3p, hsa-miR-3165, hsa-miR-6842-3p, hsa-miR-5702, hsa-miR-3912-5p, hsa-miR-548au-5p, hsa-miR-1291, hsa-miR-4524b-5p, hsa-miR-4650-3p, hsa-miR-4693-3p, hsa-miR-3668,
hsa-miR-6073, hsa-miR-4666a-3p, hsa-miR-433-5p, hsa-miR-1292-3p, hsa-miR-1252-3p, hsa-miR-1226-3p, hsa-miR-580-5p, hsa-miR-6780a-3p, hsa-miR-6736-3p, hsa-miR-7162-3p, hsa-miR-4518, hsa-miR-3622a-5p, hsa-miR-548ae-5p, hsa-miR-548e-5p, hsa-miR-6729-5p, hsa-miR-185-5p, hsa-miR-541-3p, hsa-miR-4499, hsa-miR-135b-5p, hsa-miR-21-5p, hsa-miR-518b, hsa-miR-628-5p, hsa-miR-6859-5p, hsa-miR-4669, hsa-miR-5680,
hsa-miR-4700-3p, hsa-miR-1304-3p, hsa-miR-27a-3p, hsa-miR-3917, hsa-miR-8085, hsa-miR-1827, hsa-miR-584-5p, hsa-miR-5698, hsa-miR-7702, hsa-miR-5187-3p, hsa-miR-4764-5p, hsa-miR-3178, hsa-miR-548t-3p, hsa-miR-99b-5p, hsa-miR-4756-3p, hsa-miR-499b-5p, hsa-miR-6771-3p, hsa-miR-3649, hsa-miR-3158-5p, hsa-miR-548aj-3p, hsa-miR-6888-3p, hsa-miR-877-3p, hsa-miR-767-3p, hsa-miR-6742-5p, hsa-miR-4684-3p,
hsa-miR-4484, hsa-miR-4648, hsa-miR-532-5p, hsa-miR-5572, hsa-miR-4274, hsa-miR-487b-5p, hsa-miR-302c-5p, hsa-miR-8067, hsa-miR-6875-5p, hsa-miR-4493, hsa-miR-3934-3p, hsa-miR-4445-3p, hsa-miR-7157-3p, hsa-miR-26a-1-3p, hsa-miR-3689f, hsa-miR-151a-5p, hsa-miR-548c-5p, hsa-miR-24-3p, hsa-miR-450a-5p, hsa-miR-3940-5p, hsa-miR-7856-5p, hsa-miR-3184-5p, hsa-miR-1229-3p, hsa-miR-4424, hsa-miR-659-5p,
hsa-miR-516b-3p, hsa-miR-6825-5p, hsa-miR-4662b, hsa-miR-302e, hsa-miR-3134, hsa-miR-140-3p, hsa-miR-3658, hsa-miR-6506-3p, hsa-miR-4656, hsa-miR-4315, hsa-miR-3944-3p, hsa-miR-525-5p, hsa-miR-6716-5p, hsa-miR-423-3p, hsa-miR-6857-3p, hsa-miR-222-5p, hsa-miR-6739-3p, hsa-miR-6850-5p, hsa-miR-6807-3p, hsa-miR-4799-5p, hsa-miR-6878-5p, hsa-miR-519b-3p, hsa-miR-579-5p, hsa-miR-5688, hsa-miR-571,
hsa-miR-548m, hsa-miR-6852-5p, hsa-miR-6820-5p, hsa-miR-1231, hsa-miR-6886-3p, hsa-miR-3614-5p, hsa-miR-1225-3p, hsa-miR-518d-5p, hsa-miR-518a-5p, hsa-miR-8065, hsa-miR-4524a-5p, hsa-miR-744-3p, hsa-miR-5584-5p, hsa-miR-212-5p, hsa-miR-3675-5p, hsa-miR-4272, hsa-miR-4781-3p, hsa-miR-3688-3p, hsa-miR-7704, hsa-miR-4781-5p, hsa-miR-370-5p, hsa-miR-449b-5p, hsa-miR-4653-5p, hsa-miR-4735-5p, hsa-miR-6730-5p,
hsa-miR-503-5p, hsa-miR-6882-3p, hsa-miR-381-5p, hsa-miR-522-5p, hsa-miR-4735-3p, hsa-miR-5683, hsa-miR-615-3p, hsa-miR-6870-3p, hsa-miR-4801, hsa-miR-6777-5p, hsa-miR-190b-5p, hsa-miR-6840-5p, hsa-miR-301b-3p, hsa-miR-3926, hsa-miR-4766-5p, hsa-miR-6516-3p, hsa-miR-223-5p, hsa-miR-4661-3p, hsa-miR-502-3p, hsa-miR-4729, hsa-miR-3682-5p, hsa-miR-5692a, hsa-miR-4480, hsa-miR-6731-5p, hsa-miR-26a-5p,
hsa-miR-100-3p, hsa-miR-4639-5p, hsa-miR-204-5p, hsa-miR-8073, hsa-miR-3128, hsa-miR-522-3p, hsa-miR-4797-3p, hsa-miR-6729-3p, hsa-miR-4445-5p, hsa-miR-578, hsa-miR-1273c, hsa-miR-6813-5p, hsa-miR-138-1-3p, hsa-miR-548av-3p, hsa-miR-514b-5p, hsa-miR-4632-5p, hsa-miR-3682-3p, hsa-miR-4510, hsa-miR-3200-5p, hsa-miR-548j-5p, hsa-miR-514b-3p, hsa-miR-527, hsa-miR-7108-5p, hsa-miR-4683, hsa-miR-1909-5p,
hsa-miR-302f, hsa-miR-1255b-2-3p, hsa-miR-7847-3p, hsa-miR-4436b-5p, hsa-miR-4699-3p, hsa-miR-4803, hsa-miR-23c, hsa-miR-3180-3p, hsa-miR-2278, hsa-miR-6776-5p, hsa-miR-5011-5p, hsa-miR-6793-3p, hsa-miR-3136-5p, hsa-miR-122b-3p, hsa-miR-4421, hsa-miR-4679, hsa-miR-3620-3p, hsa-miR-6868-5p, hsa-miR-367-3p, hsa-miR-548ar-3p, hsa-miR-523-3p, hsa-miR-3973, hsa-miR-96-5p, hsa-miR-144-5p, hsa-miR-6891-3p,
hsa-miR-5579-5p, hsa-miR-769-5p, hsa-miR-3162-5p, hsa-miR-1245b-5p, hsa-miR-6740-3p, hsa-miR-3688-5p, hsa-miR-4537, hsa-miR-6821-5p, hsa-miR-6744-3p, hsa-miR-664b-3p, hsa-miR-301a-5p, hsa-miR-6793-5p, hsa-miR-7155-5p, hsa-miR-1976, hsa-miR-5195-3p, hsa-miR-6500-5p, hsa-miR-148a-5p, hsa-miR-323b-5p, hsa-miR-575, hsa-miR-6756-3p, hsa-miR-6854-5p, hsa-miR-9-3p, hsa-miR-6751-3p, hsa-miR-7706, hsa-miR-197-5p,
hsa-miR-642a-3p, hsa-miR-6836-3p, hsa-miR-4764-3p, hsa-miR-1915-3p, hsa-miR-6832-5p, hsa-miR-200c-5p, hsa-miR-3659, hsa-miR-3147, hsa-miR-1539, hsa-miR-4664-3p, hsa-miR-4489, hsa-miR-519b-5p, hsa-miR-4511, hsa-miR-3911, hsa-miR-4483, hsa-miR-4263, hsa-miR-4498, hsa-miR-3920, hsa-miR-4715-5p, hsa-miR-570-3p, hsa-miR-4793-5p, hsa-miR-6769b-3p, hsa-miR-371b-5p, hsa-miR-6857-5p, hsa-miR-3678-3p,
hsa-miR-3186-5p, hsa-miR-6833-5p, hsa-miR-302b-3p, hsa-miR-1255b-5p, hsa-miR-561-5p, hsa-miR-4722-5p, hsa-miR-6819-5p, hsa-miR-8079, hsa-miR-3667-3p, hsa-miR-215-5p, hsa-miR-3679-5p, hsa-miR-6792-5p, hsa-miR-4517, hsa-miR-4804-3p, hsa-miR-6733-3p, hsa-miR-6848-5p, hsa-miR-4264, hsa-miR-548az-3p, hsa-miR-449b-3p, hsa-miR-33b-3p, hsa-miR-98-5p, hsa-miR-656-5p, hsa-miR-128-2-5p, hsa-miR-7850-5p, hsa-miR-517b-3p,
hsa-miR-4668-3p, hsa-miR-345-5p, hsa-miR-3155a, hsa-miR-1206, hsa-miR-6862-5p, hsa-miR-4765, hsa-miR-3937, hsa-miR-3137, hsa-miR-5091, hsa-miR-3184-3p, hsa-miR-3611, hsa-miR-4732-3p, hsa-miR-4271, hsa-miR-548p, hsa-miR-591, hsa-miR-6509-3p, hsa-miR-1265, hsa-miR-1286, hsa-miR-4690-5p, hsa-miR-671-5p, hsa-miR-765, hsa-miR-3689b-5p, hsa-miR-612, hsa-miR-1914-5p, hsa-miR-195-5p,
hsa-miR-6803-3p, hsa-miR-5192, hsa-miR-5701, hsa-miR-198, hsa-miR-4696, hsa-miR-494-3p, hsa-miR-302d-5p, hsa-miR-593-5p, hsa-miR-512-5p, hsa-miR-181b-5p, hsa-miR-892c-5p, hsa-miR-208b-3p, hsa-miR-5682, hsa-miR-4321, hsa-miR-6835-3p, hsa-miR-1180-5p, hsa-miR-2355-5p, hsa-miR-4738-5p, hsa-miR-6721-5p, hsa-miR-1224-5p, hsa-miR-7853-5p, hsa-miR-7106-5p, hsa-miR-6823-3p, hsa-miR-4301, hsa-miR-5690,
hsa-miR-610, hsa-miR-548c-3p, hsa-miR-197-3p, hsa-miR-581, hsa-miR-630, hsa-miR-376b-3p, hsa-miR-3125, hsa-miR-941, hsa-miR-1909-3p, hsa-miR-5190, hsa-miR-1-5p, hsa-miR-6770-3p, hsa-miR-708-3p, hsa-miR-1973, hsa-miR-6865-3p, hsa-miR-4763-3p, hsa-miR-372-3p, hsa-miR-323a-3p, hsa-miR-6746-5p, hsa-miR-7110-5p, hsa-miR-6508-5p, hsa-let-7d-5p, hsa-miR-4454, hsa-miR-4503, hsa-miR-31-5p,
hsa-miR-942-3p, hsa-miR-7-1-3p, hsa-miR-3135b, hsa-miR-6877-3p, hsa-let-7f-5p, hsa-miR-759, hsa-miR-6131, hsa-miR-26b-3p, hsa-miR-1182, hsa-miR-936, hsa-miR-450b-3p, hsa-miR-3664-3p, hsa-miR-22-5p, hsa-miR-6085, hsa-miR-6769a-5p, hsa-miR-4769-3p, hsa-miR-579-3p, hsa-miR-34c-3p, hsa-miR-548ar-5p, hsa-miR-6818-3p, hsa-miR-3138, hsa-miR-608, hsa-miR-324-5p, hsa-miR-34b-5p, hsa-miR-574-3p,
hsa-miR-3944-5p, hsa-miR-3126-3p, hsa-miR-507, hsa-miR-424-3p, hsa-miR-4307, hsa-miR-1266-3p, hsa-miR-548au-3p, hsa-miR-4463, hsa-miR-20a-5p, hsa-miR-487a-3p, hsa-miR-1913, hsa-miR-6510-5p, hsa-miR-1226-5p, hsa-miR-18a-3p, hsa-miR-944, hsa-miR-6834-3p, hsa-miR-1261, hsa-miR-875-3p, hsa-miR-4309, hsa-miR-8058, hsa-miR-2052, hsa-miR-4732-5p, hsa-miR-548bb-3p, hsa-miR-548ae-3p, hsa-miR-1285-3p,
hsa-miR-29b-3p, hsa-miR-4658, hsa-miR-637, hsa-miR-4423-3p, hsa-miR-330-3p, hsa-miR-548ad-3p, hsa-miR-6826-5p, hsa-miR-3666, hsa-miR-374c-5p, hsa-miR-4747-5p, hsa-miR-124-3p, hsa-miR-4646-3p, hsa-miR-208a-5p, hsa-miR-4659a-3p, hsa-miR-301a-3p, hsa-miR-6763-3p, hsa-miR-6728-5p, hsa-miR-504-3p, hsa-miR-548f-5p, hsa-miR-7109-3p, hsa-miR-6502-5p, hsa-miR-526b-5p, hsa-miR-2467-5p, hsa-miR-1298-5p, hsa-miR-6889-5p,
hsa-miR-99a-5p, hsa-miR-885-3p, hsa-miR-4277, hsa-miR-6894-3p, hsa-miR-6761-3p, hsa-miR-155-5p, hsa-miR-8082, hsa-miR-4796-5p, hsa-miR-3194-3p, hsa-miR-3620-5p, hsa-miR-338-3p

microRNA set: protein binding (GO:0005515)
